Organism: Schizosaccharomyces pombe
Source: Gene Ontology annotations
Aspect: cellular component
Evidence codes: EXP inferred from experiment; IBA biological aspect of ancestor; IDA direct assay; IEA electronic annotation; IGI genetic interaction; ISO sequence orthology; NAS non-traceable author statement

Genes annotated directly (17):
- rpb10: part of, NAS PMID:16877568; IGI with SGD:S000005736 PMID:9157844; IBA; IEA
- rpc40: part of, IGI with SGD:S000006314 PMID:10628857; NAS PMID:16877568; IBA; IEA
- rpb8: part of, IDA PMID:10335407; NAS PMID:16877568; IBA
- rpc19: part of, IGI with SGD:S000005057 PMID:10079952; NAS PMID:16877568; IBA
- rpc2: part of, NAS PMID:16877568; IBA
- rpc82: part of, NAS PMID:16877568; IEA; IBA
- rpc1: part of, NAS PMID:16877568; IBA
- rpc10: part of, NAS PMID:16877568; IGI with SGD:S000001185 PMID:9290054; IBA
- rpc17: part of, IGI with SGD:S000003548 PMID:16877568; NAS PMID:16877568; EXP PMID:21714024; IEA; 1 more
- rpc37: part of, NAS PMID:16877568; ISO
- rpc53: part of, NAS PMID:16877568; IEA; IBA
- rpc31: part of, NAS PMID:16877568; IBA
- rpc25: part of, NAS PMID:16877568; EXP PMID:21714024; IBA; IEA
- rpc11: part of, IDA PMID:15632064; NAS PMID:16877568; IBA; IEA
- rpc34: part of, NAS PMID:16877568; IEA; IBA
- rpb5: part of, IGI with SGD:S000000358 PMID:10653691; NAS PMID:16877568; IBA; IEA
- rpb6: part of, NAS PMID:16877568; IGI with SGD:S000006391 PMID:8088549; IBA; IEA

GO term: RNA polymerase III complex
RNA polymerase III, one of three nuclear DNA-directed RNA polymerases found in all eukaryotes, is a multisubunit complex; typically it produces 5S rRNA, tRNAs and some of the small nuclear RNAs. Two large subunits comprise the most conserved portion including the catalytic site and share similarity with other eukaryotic and bacterial multisubunit RNA polymerases. The remainder of the complex is composed of smaller subunits (generally ten or more), some of which are also found in RNA polymerase I and others of which are also found in RNA polymerases I and II. Although the core is competent to mediate ribonucleic acid synthesis, it requires additional factors to select the appropriate template.
Identifier: GO:0005666
Synonyms: DNA-directed RNA polymerase III complex
Parent terms: is a DNA-directed RNA polymerase complex; is a nuclear protein-containing complex
